# diagnosed

Organism: Homo sapiens
Source: Harmonizome dataset GeneRIF Biological Term Annotations
Set type: biological term
Association: gene-biological term associations from literature-supported statements describing functions of genes
Measurement: association by literature curation

Genes (406):
GHR CHDS3 MSH2 PTCH1 ABL1 FLT3 IL10 MECP2 TGFBR1 CRTAP CDKN1B TSHR SLC2A3 MIR192 ENPP2 AICDA TLR4 PRKAR1A TNFRSF11B HNF4A IDH1 TERC AFF2 PTH1R CXCL8
HAVCR2 MEFV HEY2 SCN5A SETX ACE BRCA2 NIPBL KCNJ1 PTPRN BIRC7 KRT9 DSPP APOE MYO6 ESR1 CYLD TNFSF10 WFDC2 CYP1A2 CCR5 HSD11B1 G6PD F5 CHD7
KRT5 NOTCH3 VNN1 NPHS1 ADCYAP1 PHOX2B CYP21A2 SLC34A2 TOR1A RMRP SERPINA1 SUFU HLA-DQA1 BCL6 UGT1A1 SLC2A8 BRAF NDP AGA TNFRSF1B F8 TYR HEXA NYX DMD
HK3 TGFBR3 GOLM1 PLP1 ALPI SLC6A4 FGFR3 GNAS HLA-DQB1 HBB STK32B KCNQ2 CFB SERPINB5 ADIPOR1 HNF1A HTRA2 DLC1 SSTR1 GSTP1 TSLP IDUA KCNN4 EPM2A KCNE1
CTLA4 MST1 FGF21 NEUROG1 ACVR1 LDLR MIR194-1 MIR21 MIR96 GDF15 ARRB1 F13A1 APOA4 ADA LEP ALG8 KCNH2 GAD1 PTPN22 KCNQ1 CLCN3 ERBB2 PTPN11 LAMB2 HSD3B1
PAX3 ADSL SIX1 FST NOD2 SLC2A2 HBA2 ABCC6 HLA-C MYH7 PLAU PTGER4 HSD3B2 CAV3 GRN GHSR AMH XCE TTR COL11A2 ENG HIF1A EDN1 NFKB1 ADAMTS13
CTSA HMGB2 TRPV1 BEST1 KIT AGXT SUMO4 CRP PPARG GHRL IL2 SSTR5 G6PC3 MYH9 HLA-DRB1 LINC01587 JAK1 APLN HK2 TFF3 AMER1 NUCB2 TGFB1 ADIPOQ SERPINE1
ABHD5 FMR1 GAA IFNG NTN1 FOXO1 GSTM1 ALK NEFH PIGF ATP2C1 VHL ITLN1 HPSE MAGEA3 PARK7 SRD5A2 TRPM1 NKX2-1 IL21R GJB4 RUNX1 TUBA1A CD34 TK1
AHSG INS PTH SELE FH PEX7 CXCR4 CD274 IL4 PRAME TPMT FUS MSH6 MMP9 LATS2 IL1RN GJB3 MIR215 EIF2AK3 FANCA HIC1 NFKB2 VCAM1 ATN1 TTN
FZD4 PRNP P2RX7 MC2R GCK PRKN BCHE TLR2 C9orf72 VCP POU2F1 AIP FTO VEGFA PML EPAS1 CASP8AP2 VWF TP53 MGMT GFAP USB1 CYP2D6 IL1B WAS
CBFB NCAM1 ESR2 CYP11B2 CXCL12 NHS STAT3 GLUL SCN8A KLK6 ITGA4 CD38 ABCB1 SPAST GSTT1 RYR2 CTF1 APOC3 GJB2 SFRP2 AMPD1 ASPA SOD1 TP63 MLH1
HMGB1 AR FLT1 TFAP2A CACNA1E OLR1 HFE FLG MYD88 BMI1 SMARCB1 TCOF1 CGB3 PCA3 AQP4 MKI67 KCNE2 PKLR PCDH19 AVPR2 CLCN1 EVC2 SNCA UPK1B TOX3
TPM2 KRT14 HBA1 JAK2 RBP4 MGAM WT1 KCNJ5 OCRL GJB6 BCL2L13 BIRC5 SMAD4 TGFBI NRAS CD40LG KDR OAT MIF GLA MYH6 APC P3H1 NEU1 CYP17A1
RALA GPC3 SLC2A4 KCNJ2 PTPRJ BRCA1 VEGFC PTGER2 COL2A1 TCF7L2 MYH11 BCR KRAS LMNA HLA-B LEPQTL1 PAPPA MUC1 SLC2A1 MAPT CDX2 KCNJ11 IL2RG IL6 CYP19A1
APOA1 SLC2A6 FNDC5 ABCA4 MDM2 ETV6 CHI3L1 NPHS2 SLC26A4 FBN1 TNFRSF1A CDKN2A F7 RASSF1 EXT1 NEWENTRY SLC30A8 CALCA CHEK2 PSEN1 GCLC MYBPC3 CDKL5 KRT12 MIR132
ABCC8 TLR3 MTHFR EGFR MYC TPO RTN4R GH1 TF PRRT2 DAPK1 ALPL EVC RDH12 GALT OTOF CDKN2B AKR1B10 RUNX2 HSD11B2 GBA1 TOP2A CACNA1F TGFBR2 STX2
MLKL TIA1 TNF SLC7A5 HK1 NBN
